# Pluronic gel burrowing impaired

Organism: Caenorhabditis elegans
Source: WormBase phenotype annotations

Animals are impaired in their burrowing ability compared to control animals in a Pluronic gel-based burrowing assay.

Genes whose perturbation gives this phenotype (8):
- pfn-3 (Profilin-3): (allele) WBPaper00058750
- tln-1 (FERM domain-containing protein;I/LWEQ domain-containing protein;Talin central domain-containing protein): (allele) WBPaper00058750
- uig-1 (PH domain-containing protein;Protein vav): (allele) WBPaper00058750
- F32F2.4 (HutD family protein): (allele) WBPaper00058750
- dyc-1 (Dystrophin-like protein 1): (allele) WBPaper00058750
- atn-1 (Alpha-actinin, sarcomeric): (allele) WBPaper00058750
- zyx-1 (Zyxin): (allele) WBPaper00058750
- unc-95 (LIM domain-containing protein unc-95): (allele) WBPaper00058750

Identifier: WBPhenotype:0002587
Parent terms: is a burrowing abnormal
